microRNA set: TCEA1
Species: Homo sapiens
Database: miEAA, NPInter mature

microRNAs (42):
hsa-miR-1272, hsa-miR-3065-3p, hsa-miR-10a-3p, hsa-miR-944, hsa-miR-19b-1-5p, hsa-miR-300, hsa-miR-373-3p, hsa-miR-19b-2-5p, hsa-miR-19a-3p, hsa-miR-190b-5p, hsa-miR-329-3p, hsa-miR-889-3p, hsa-miR-548d-3p, hsa-miR-548c-3p, hsa-miR-302a-3p, hsa-miR-1207-3p, hsa-miR-1297, hsa-miR-4307, hsa-miR-1263, hsa-miR-101-3p, hsa-miR-3163, hsa-miR-26b-3p, hsa-miR-126-3p, hsa-miR-576-3p, hsa-miR-194-3p,
hsa-miR-320e, hsa-miR-493-3p, hsa-miR-100-3p, hsa-miR-551b-3p, hsa-miR-2052, hsa-miR-362-3p, hsa-miR-570-3p, hsa-miR-130b-3p, hsa-miR-891b, hsa-miR-548x-3p, hsa-miR-26a-2-3p, hsa-miR-3148, hsa-miR-144-3p, hsa-miR-655-3p, hsa-miR-190a-5p, hsa-miR-509-3p, hsa-miR-616-3p
